parthenolide
Homo sapiens, Probes & Drugs

Targets (18):
- KMT2A (lysine methyltransferase 2A): biochemical pActivity 4.4
- MTOR (mechanistic target of rapamycin kinase): cellular pActivity 5.28
- LEF: biochemical pActivity 5.2
- USP7 (ubiquitin specific peptidase 7): cellular pActivity 5.18
- NFO: biochemical pActivity 4.9
- TP53 (tumor protein p53): biochemical pActivity 4.9
- ALDH1A1 (aldehyde dehydrogenase 1 family member A1): biochemical pActivity 4.62
- MAPT (microtubule associated protein tau): biochemical pActivity 5.15
- MEN1 (menin 1): biochemical pActivity 4.4
- LMNA (lamin A/C): biochemical pActivity 5.03
- CYP1A2 (cytochrome P450 family 1 subfamily A member 2): biochemical pActivity 5.0
- TLR4 (toll like receptor 4): cellular pActivity 5.85
- GMNN (geminin DNA replication inhibitor): biochemical pActivity 4.85
- RORC (RAR related orphan receptor C): biochemical pActivity 5.15
- PMP22 (peripheral myelin protein 22): biochemical pActivity 4.42
- CYP3A4 (cytochrome P450 family 3 subfamily A member 4): biochemical pActivity 5.0
- FTL (ferritin light chain): biochemical pActivity 4.55
- STAT6 (signal transducer and activator of transcription 6): biochemical pActivity 5.1
